Organism: Homo sapiens
Source: TFLink, small- and large-scale evidence (part 5 of 5)

Targets, continued:
SPRING, SPRR3, SPRY1, SPRY2, SPRY4, SPRYD3, SPRYD4, SPRYD7, SPSB1, SPSB2, SPSB3, SPSB4, SPTAN1, SPTB, SPTBN1, SPTBN2, SPTBN4, SPTBN5, SPTLC1, SPTLC2, SPTSSA, SPTY2D1, SPX, SQLE, SQOR,
SQSTM1, SRA1, SRARP, SRBD1, SRC, SRCAP, SRD5A1, SRD5A2, SRD5A3, SREBF1, SREBF2, SREK1, SREK1IP1, SRF, SRFBP1, SRGAP1, SRGAP2, SRGAP3, SRGN, SRI, SRL, SRM, SRMS, SRP14, SRP19,
SRP54, SRP68, SRP72, SRP9, SRPK1, SRPK2, SRPK3, SRPRA, SRPRB, SRPX, SRR, SRRD, SRRM1, SRRM2, SRRM3, SRRM4, SRRM5, SRRT, SRSF1, SRSF10, SRSF11, SRSF12, SRSF2, SRSF3, SRSF4,
SRSF5, SRSF6, SRSF7, SRSF8, SRSF9, SRXN1, SS18, SS18L1, SS18L2, SSB, SSBP1, SSBP2, SSBP3, SSBP4, SSC5D, SSH1, SSH2, SSH3, SSMEM1, SSNA1, SSPN, SSPOP, SSR2, SSR3, SSR4,
SSRP1, SST, SSTR2, SSTR3, SSTR4, SSTR5, SSU72, SSX2IP, ST13, ST14, ST20, ST3GAL1, ST3GAL2, ST3GAL3, ST3GAL4, ST3GAL6, ST6GAL1, ST6GAL2, ST6GALNAC2, ST6GALNAC3, ST6GALNAC4, ST6GALNAC5, ST6GALNAC6, ST7, ST7L,
ST8SIA2, ST8SIA4, ST8SIA6, STAB1, STAC, STAG1, STAG2, STAG3, STAM, STAM2, STAMBP, STAP1, STAP2, STAR, STARD10, STARD13, STARD3, STARD3NL, STARD4, STARD5, STARD6, STARD7, STARD8, STARD9, STAT1,
STAT2, STAT3, STAT5A, STAT5B, STAT6, STAU1, STAU2, STBD1, STC1, STC2, STEAP1, STEAP1B, STEAP3, STEAP4, STEEP1, STIL, STIM1, STIM2, STIMATE, STIMATE-MUSTN1, STIP1, STK10, STK11, STK11IP, STK16,
STK17A, STK17B, STK24, STK25, STK26, STK3, STK31, STK32A, STK32B, STK32C, STK33, STK36, STK38, STK38L, STK4, STK40, STKLD1, STMN1, STMN2, STMN3, STMND1, STMP1, STN1, STOM, STOML1,
STOML2, STON1, STON2, STOX1, STOX2, STPG1, STPG2, STPG3, STPG4, STRA6, STRADA, STRAP, STRBP, STRIP1, STRIP2, STRN, STRN3, STRN4, STT3B, STUB1, STUM, STX10, STX11, STX12, STX16,
STX16-NPEPL1, STX17, STX18, STX1A, STX1B, STX2, STX4, STX5, STX6, STX7, STX8, STXBP1, STXBP2, STXBP3, STXBP4, STXBP5, STXBP5L, STXBP6, STYK1, STYX, STYXL1, SUB1, SUCLA2, SUCLG1, SUCLG2,
SUCNR1, SUCO, SUDS3, SUFU, SUGCT, SUGP1, SUGP2, SUGT1, SULF2, SULT1A1, SULT1C4, SULT2B1, SULT4A1, SULT6B1, SUMF1, SUMF2, SUMO1, SUMO2, SUMO3, SUMO4, SUN1, SUN2, SUN3, SUN5, SUOX,
SUPT16H, SUPT20H, SUPT3H, SUPT4H1, SUPT5H, SUPT6H, SUPT7L, SUPV3L1, SURF1, SURF2, SURF4, SURF6, SUSD1, SUSD2, SUSD3, SUSD4, SUSD5, SUSD6, SUV39H2, SV2C, SVBP, SVEP1, SVIL, SVIP, SVOP,
SVOPL, SWAP70, SWI5, SWSAP1, SWT1, SYAP1, SYBU, SYCE1L, SYCE2, SYCE3, SYCN, SYCP1, SYCP2, SYCP2L, SYCP3, SYDE1, SYDE2, SYF2, SYK, SYMPK, SYN1, SYN2, SYN3, SYNC, SYNCRIP,
SYNDIG1, SYNDIG1L, SYNE2, SYNE3, SYNE4, SYNGAP1, SYNGR1, SYNGR2, SYNGR3, SYNGR4, SYNJ1, SYNJ2, SYNJ2BP, SYNJ2BP-COX16, SYNM, SYNPO, SYNPO2, SYNPO2L, SYNRG, SYP, SYPL1, SYPL2, SYS1, SYS1-DBNDD2, SYSRN,
SYT1, SYT10, SYT11, SYT12, SYT14, SYT16, SYT17, SYT2, SYT3, SYT4, SYT5, SYT6, SYT7, SYT8, SYTL1, SYTL2, SYTL3, SYVN1, SZRD1, SZT2, TAB1, TAB2, TAB3, TAC1, TAC3,
TAC4, TACC1, TACC2, TACC3, TACO1, TACR1, TACR2, TADA1, TADA2B, TADA3, TAF1, TAF11, TAF12, TAF13, TAF1A, TAF1B, TAF1C, TAF1D, TAF2, TAF3, TAF4, TAF4B, TAF5, TAF5L, TAF6,
TAF6L, TAF7, TAF7L, TAF8, TAF9, TAF9B, TAFA2, TAFA3, TAFA4, TAFA5, TAFAZZIN, TAGLN, TAGLN2, TAGLN3, TAL1, TALDO1, TAMALIN, TAMM41, TANC1, TANGO2, TANGO6, TANK, TAOK1, TAOK2, TAOK3,
TAP1, TAP2, TAPBP, TAPBPL, TAPT1, TARBP1, TARBP2, TARDBP, TARS1, TARS2, TAS1R1, TAS1R2, TAS1R3, TAS2R14, TASL, TASOR, TASOR2, TASP1, TATDN1, TATDN3, TAX1BP3, TBATA, TBC1D1, TBC1D10A, TBC1D10B,
TBC1D10C, TBC1D12, TBC1D13, TBC1D14, TBC1D15, TBC1D16, TBC1D17, TBC1D19, TBC1D2, TBC1D20, TBC1D22A, TBC1D22B, TBC1D23, TBC1D24, TBC1D25, TBC1D28, TBC1D2B, TBC1D30, TBC1D31, TBC1D32, TBC1D4, TBC1D5, TBC1D7, TBC1D8, TBC1D9,
TBC1D9B, TBCB, TBCC, TBCCD1, TBCD, TBCE, TBCEL, TBK1, TBKBP1, TBL1X, TBL1XR1, TBL2, TBL3, TBP, TBPL1, TBR1, TBX1, TBX10, TBX15, TBX18, TBX2, TBX20, TBX21, TBX3, TBX4,
TBX5, TBX6, TBXA2R, TBXAS1, TBXT, TC2N, TCAF1, TCAF2C, TCAIM, TCAP, TCEA1, TCEA2, TCEA3, TCEAL5, TCEAL9, TCEANC, TCEANC2, TCERG1, TCERG1L, TCF12, TCF15, TCF19, TCF20, TCF23, TCF24,
TCF25, TCF3, TCF4, TCF7, TCF7L1, TCF7L2, TCFL5, TCHP, TCIRG1, TCL1A, TCL1B, TCN2, TCOF1, TCP1, TCP11, TCP11L1, TCP11L2, TCTA, TCTN1, TCTN2, TCTN3, TDG, TDP1, TDP2, TDRD1,
TDRD10, TDRD12, TDRD15, TDRD3, TDRD5, TDRD6, TDRD7, TDRD9, TDRKH, TDRP, TEAD1, TEAD2, TEAD3, TEAD4, TEC, TECPR1, TECPR2, TEDC1, TEDC2, TEF, TEFM, TEKT1, TEKT2, TEKT3, TEKTIP1,
TEKTL1, TELO2, TEN1, TENM3, TENM4, TENT2, TENT4A, TENT4B, TENT5A, TENT5B, TENT5C, TENT5D, TEP1, TEPSIN, TERB1, TERB2, TERF1, TERF2, TERF2IP, TERT, TES, TESC, TESK1, TESK2, TESMIN,
TESPA1, TET1, TET3, TEX10, TEX12, TEX14, TEX15, TEX19, TEX2, TEX22, TEX26, TEX261, TEX264, TEX28, TEX29, TEX30, TEX38, TEX48, TEX52, TEX54, TEX55, TEX56P, TEX9, TFAM, TFAP2A,
TFAP2C, TFAP2E, TFAP4, TFB1M, TFB2M, TFCP2, TFCP2L1, TFDP1, TFDP2, TFDP3, TFE3, TFEB, TFF1, TFF2, TFF3, TFG, TFIP11, TFPT, TFR2, TFRC, TGDS, TGFA, TGFB1, TGFB2, TGFB3,
TGFBI, TGFBR2, TGFBR3L, TGFBRAP1, TGIF1, TGIF2, TGIF2-RAB5IF, TGM2, TGM3, TGOLN2, TGS1, TH, THADA, THAP1, THAP11, THAP12, THAP2, THAP3, THAP4, THAP5, THAP6, THAP7, THAP8, THAP9, THBD,
THBS1, THBS2, THBS3, THBS4, THEM4, THEM5, THEM6, THEMIS2, THG1L, THNSL1, THNSL2, THOC1, THOC2, THOC3, THOC5, THOC6, THOC7, THOP1, THPO, THRA, THRAP3, THRB, THRSP, THSD4, THSD7A,
THSD7B, THSD8, THTPA, THUMPD1, THUMPD2, THUMPD3, THYN1, TIA1, TIAL1, TIAM1, TICAM1, TICAM2, TICRR, TIFA, TIGAR, TIGD1, TIGD2, TIGD3, TIGD4, TIGD5, TIGD6, TIGD7, TIMCC, TIMELESS, TIMM10,
TIMM10B, TIMM13, TIMM17A, TIMM17B, TIMM21, TIMM22, TIMM23, TIMM23B, TIMM29, TIMM44, TIMM50, TIMM8B, TIMM9, TIMMDC1, TIMP1, TIMP2, TIMP3, TINAGL1, TINCR, TINF2, TIPARP, TIPE1, TIPIN, TIPRL, TIRAP,
TJAP1, TJP1, TJP2, TJP3, TK1, TK2, TKFC, TKT, TKTL1, TKTL2, TLCD1, TLCD3A, TLCD3B, TLCD4, TLCD4-RWDD3, TLDC2, TLE1, TLE2, TLE3, TLE4, TLE5, TLE6, TLE7, TLK2, TLL1,
TLL2, TLN1, TLN2, TLNRD1, TLR10, TLR2, TLR3, TLR4, TLR5, TLR9, TLX2, TLX3, TM2D1, TM2D2, TM2D3, TM4SF1, TM4SF19, TM4SF5, TM6SF1, TM7SF2, TM7SF3, TM9SF1, TM9SF2, TM9SF3, TM9SF4,
TMA16, TMA7, TMBIM1, TMBIM4, TMBIM6, TMC2, TMC4, TMC5, TMC6, TMC7, TMC8, TMCC1, TMCC2, TMCC3, TMCO1, TMCO2, TMCO4, TMCO6, TMED1, TMED10, TMED2, TMED3, TMED4, TMED5, TMED7,
TMED8, TMED9, TMEFF1, TMEFF2, TMEM100, TMEM101, TMEM102, TMEM105, TMEM106A, TMEM106B, TMEM106C, TMEM107, TMEM108, TMEM109, TMEM11, TMEM114, TMEM115, TMEM116, TMEM117, TMEM119, TMEM120A, TMEM120B, TMEM121, TMEM121B, TMEM123,
TMEM125, TMEM126A, TMEM126B, TMEM127, TMEM128, TMEM129, TMEM130, TMEM131, TMEM131L, TMEM132A, TMEM132B, TMEM132C, TMEM132D, TMEM132E, TMEM134, TMEM135, TMEM138, TMEM139, TMEM140, TMEM141, TMEM143, TMEM144, TMEM145, TMEM147, TMEM14A,
TMEM14B, TMEM14C, TMEM150A, TMEM150B, TMEM151A, TMEM158, TMEM160, TMEM161A, TMEM161B, TMEM163, TMEM164, TMEM165, TMEM167A, TMEM167B, TMEM168, TMEM169, TMEM17, TMEM170A, TMEM170B, TMEM171, TMEM175, TMEM176A, TMEM176B, TMEM177, TMEM178A,
TMEM178B, TMEM179B, TMEM18, TMEM181, TMEM182, TMEM183A, TMEM184A, TMEM184B, TMEM184C, TMEM185A, TMEM185B, TMEM186, TMEM187, TMEM190, TMEM196, TMEM198, TMEM200A, TMEM200B, TMEM200C, TMEM201, TMEM203, TMEM204, TMEM205, TMEM208, TMEM209,
TMEM210, TMEM212, TMEM213, TMEM214, TMEM215, TMEM217, TMEM218, TMEM219, TMEM221, TMEM222, TMEM223, TMEM225B, TMEM229A, TMEM229B, TMEM230, TMEM231, TMEM232, TMEM234, TMEM235, TMEM237, TMEM238, TMEM239, TMEM240, TMEM242, TMEM243,
TMEM245, TMEM247, TMEM248, TMEM25, TMEM250, TMEM254, TMEM255A, TMEM256, TMEM256-PLSCR3, TMEM258, TMEM259, TMEM26, TMEM263, TMEM265, TMEM266, TMEM267, TMEM268, TMEM269, TMEM270, TMEM271, TMEM272, TMEM273, TMEM275, TMEM278, TMEM33,
TMEM35B, TMEM37, TMEM38A, TMEM38B, TMEM39A, TMEM39B, TMEM41A, TMEM41B, TMEM42, TMEM43, TMEM44, TMEM45A, TMEM47, TMEM50B, TMEM51, TMEM52, TMEM52B, TMEM53, TMEM54, TMEM59, TMEM59L, TMEM60, TMEM61, TMEM62, TMEM63A,
TMEM64, TMEM65, TMEM67, TMEM68, TMEM69, TMEM70, TMEM71, TMEM72, TMEM74, TMEM74B, TMEM79, TMEM80, TMEM82, TMEM86A, TMEM86B, TMEM87A, TMEM87B, TMEM88, TMEM89, TMEM8B, TMEM9, TMEM91, TMEM92, TMEM94, TMEM95,
TMEM97, TMEM98, TMEM9B, TMF1, TMIE, TMIGD2, TMOD2, TMOD3, TMPO, TMPPE, TMPRSS11D, TMPRSS12, TMPRSS13, TMPRSS4, TMPRSS6, TMPRSS9, TMSB10, TMSB15A, TMSB15B, TMSB4X, TMT1B, TMTC2, TMTC3, TMTC4, TMUB1,
TMUB2, TMX1, TMX2, TMX3, TMX4, TNC, TNF, TNFAIP1, TNFAIP2, TNFAIP3, TNFAIP8, TNFRSF10A, TNFRSF10B, TNFRSF10D, TNFRSF11A, TNFRSF11B, TNFRSF12A, TNFRSF13B, TNFRSF13C, TNFRSF18, TNFRSF1A, TNFRSF1B, TNFRSF21, TNFRSF25, TNFRSF4,
TNFRSF6B, TNFRSF8, TNFSF10, TNFSF12, TNFSF13, TNFSF14, TNFSF18, TNFSF9, TNIK, TNIP1, TNIP2, TNK2, TNKS, TNKS2, TNNC1, TNNC2, TNNI1, TNNI2, TNNI3, TNNI3K, TNNT3, TNP1, TNPO1, TNPO2, TNPO3,
TNR, TNRC18, TNRC6A, TNRC6B, TNRC6C, TNS1, TNS2, TNS3, TOB2, TOE1, TOGARAM1, TOGARAM2, TOLLIP, TOM1, TOM1L1, TOM1L2, TOMM20, TOMM20L, TOMM22, TOMM34, TOMM40, TOMM40L, TOMM5, TOMM6, TOMM7,
TOMM70, TONSL, TOP1, TOP1MT, TOP2A, TOP2B, TOP3A, TOP3B, TOP6BL, TOPAZ1, TOPBP1, TOPORS, TOR1A, TOR1AIP1, TOR1AIP2, TOR1B, TOR2A, TOR3A, TOR4A, TOX, TOX2, TOX4, TP53, TP53BP1, TP53BP2,
TP53I11, TP53I13, TP53I3, TP53INP1, TP53INP2, TP53RK, TP53TG5, TP73, TPBG, TPBGL, TPCN1, TPCN2, TPD52, TPD52L2, TPGS1, TPGS2, TPH2, TPI1, TPK1, TPM1, TPM2, TPM4, TPMT, TPP1, TPP2,
TPPP3, TPR, TPRA1, TPRG1, TPRG1L, TPRKB, TPRN, TPRX1, TPSG1, TPST1, TPST2, TPT1, TPX2, TRA2A, TRA2B, TRABD, TRABD2B, TRADD, TRAF1, TRAF2, TRAF3, TRAF3IP3, TRAF4, TRAF6, TRAF7,
TRAFD1, TRAIP, TRAJ19, TRAJ20, TRAJ21, TRAJ6, TRAJ7, TRAK1, TRAK2, TRAM1, TRAM1L1, TRAM2, TRANK1, TRAP1, TRAPPC1, TRAPPC10, TRAPPC11, TRAPPC12, TRAPPC13, TRAPPC14, TRAPPC2, TRAPPC2B, TRAPPC2L, TRAPPC3, TRAPPC4,
TRAPPC5, TRAPPC6A, TRAPPC6B, TRAPPC8, TRAPPC9, TRARG1, TRAV12-2, TRAV21, TRAV25, TRAV26-2, TRAV5, TRAV7, TRAV8-3, TRBV2, TRBV3-1, TRBV6-1, TRBV6-6, TRBV9, TRDJ1, TRDMT1, TRDV3, TREH, TREM1, TRERF1, TREX1,
TREX2, TRGJ1, TRGV1, TRGV9, TRH, TRIAP1, TRIB1, TRIB2, TRIB3, TRIL, TRIM11, TRIM13, TRIM14, TRIM15, TRIM2, TRIM21, TRIM22, TRIM23, TRIM24, TRIM25, TRIM26, TRIM28, TRIM29, TRIM3, TRIM32,
TRIM33, TRIM35, TRIM36, TRIM37, TRIM38, TRIM39, TRIM4, TRIM41, TRIM44, TRIM45, TRIM46, TRIM47, TRIM5, TRIM50, TRIM52, TRIM56, TRIM58, TRIM59, TRIM60, TRIM61, TRIM62, TRIM65, TRIM66, TRIM67, TRIM68,
TRIM69, TRIM7, TRIM71, TRIM8, TRIM9, TRIML2, TRIO, TRIOBP, TRIP10, TRIP11, TRIP12, TRIP13, TRIP4, TRIP6, TRIR, TRIT1, TRMO, TRMT1, TRMT10A, TRMT10B, TRMT10C, TRMT11, TRMT112, TRMT13, TRMT1L,
TRMT2A, TRMT2B, TRMT44, TRMT5, TRMT6, TRMT61A, TRMT61B, TRMU, TRNAU1AP, TRNP1, TRNT1, TRO, TROAP, TRPA1, TRPC1, TRPC3, TRPC4AP, TRPM2, TRPM3, TRPM4, TRPM5, TRPM7, TRPT1, TRPV1, TRPV2,
TRPV3, TRPV4, TRPV5, TRRAP, TRUB1, TRUB2, TSACC, TSC1, TSC2, TSC22D1, TSC22D2, TSC22D4, TSEN15, TSEN2, TSEN34, TSEN54, TSFM, TSG101, TSGA10, TSHR, TSHZ1, TSHZ2, TSHZ3, TSKU, TSLIG1,
TSLIG2, TSLIG3A, TSLIG3B, TSLIG3C, TSLP, TSN, TSNARE1, TSNAX, TSNAX-DISC1, TSNAXIP1, TSPAN10, TSPAN11, TSPAN12, TSPAN13, TSPAN14, TSPAN15, TSPAN16, TSPAN17, TSPAN18, TSPAN19, TSPAN2, TSPAN3, TSPAN31, TSPAN32, TSPAN33,
TSPAN4, TSPAN5, TSPAN7, TSPAN9, TSPEAR, TSPO, TSPOAP1, TSPYL1, TSPYL2, TSPYL4, TSPYL5, TSPYL6, TSR1, TSR2, TSR3, TSSC4, TSSK1B, TSSK2, TSSK3, TSSK6, TST, TSTD1, TSTD2, TSTD3P, TTBK1,
TTBK2, TTC1, TTC12, TTC13, TTC14, TTC16, TTC17, TTC19, TTC21A, TTC21B, TTC22, TTC23, TTC23L, TTC24, TTC27, TTC28, TTC29, TTC3, TTC31, TTC32, TTC33, TTC34, TTC36, TTC38, TTC39A,
TTC39B, TTC39C, TTC4, TTC5, TTC6, TTC7A, TTC7B, TTC8, TTC9, TTC9B, TTC9C, TTF1, TTF2, TTI1, TTI2, TTL, TTLL1, TTLL10, TTLL11, TTLL12, TTLL13, TTLL3, TTLL4, TTLL5, TTLL6,
TTLL7, TTLL8, TTLL9, TTPA, TTPAL, TTYH2, TTYH3, TUB, TUBA1A, TUBA1B, TUBA1C, TUBA3C, TUBA4A, TUBA4B, TUBA8, TUBB, TUBB1, TUBB2A, TUBB2B, TUBB3, TUBB4A, TUBB4B, TUBB6, TUBD1, TUBE1,
TUBG1, TUBG2, TUBGCP3, TUBGCP6, TUFM, TUFT1, TULP2, TULP3, TULP4, TUNAR, TUSC1, TUSC2, TUSC3, TUT1, TUT4, TUT7, TVP23A, TVP23B, TVP23C, TWF1, TWF2, TWIST1, TWIST2, TWNK, TWSG1,
TXLNA, TXLNB, TXLNG, TXN, TXN2, TXNDC11, TXNDC12, TXNDC15, TXNDC16, TXNDC17, TXNDC5, TXNDC9, TXNIP, TXNL1, TXNL4A, TXNRD1, TXNRD2, TXNRD3, TYK2, TYMP, TYMS, TYR, TYROBP, TYSND1, TYW1,
TYW1B, TYW2, TYW3, TYW5, TZMP1, U2AF1L4, U2AF2, U2SURP, UACA, UAP1, UAP1L1, UBA1, UBA2, UBA3, UBA5, UBA52, UBA6, UBA7, UBAC1, UBAC2, UBALD1, UBALD2, UBAP1, UBAP2, UBAP2L,
UBASH3A, UBASH3B, UBB, UBC, UBE2A, UBE2B, UBE2C, UBE2D1, UBE2D2, UBE2D3, UBE2D4, UBE2E1, UBE2E2, UBE2E3, UBE2F, UBE2F-SCLY, UBE2G1, UBE2G2, UBE2H, UBE2I, UBE2J1, UBE2J2, UBE2K, UBE2L5, UBE2L6,
UBE2M, UBE2N, UBE2O, UBE2Q1, UBE2Q2, UBE2QL1, UBE2R2, UBE2S, UBE2T, UBE2U, UBE2V1, UBE2V2, UBE2W, UBE2Z, UBE3A, UBE3B, UBE3C, UBE3D, UBE4A, UBE4B, UBFD1, UBIAD1, UBL3, UBL4A, UBL5,
UBL7, UBLCP1, UBN1, UBOX5, UBQLN1, UBQLN2, UBQLN4, UBR1, UBR2, UBR3, UBR4, UBR5, UBR7, UBTD1, UBTD2, UBTF, UBXN1, UBXN10, UBXN11, UBXN2A, UBXN2B, UBXN4, UBXN6, UBXN7, UCHL1,
UCHL3, UCHL5, UCK1, UCK2, UCKL1, UCN, UCN2, UCP1, UCP2, UCP3, UEVLD, UFD1, UFL1, UFM1, UFSP1, UFSP2, UGCG, UGDH, UGGT1, UGGT2, UGP2, UGT3A2, UGT8, UHMK1, UHRF1,
UHRF2, UIMC1, ULBP1, ULBP2, ULBP3, ULK1, ULK2, ULK3, ULK4, UMAD1, UMOD, UMODL1, UMPS, UNC119, UNC119B, UNC13A, UNC13B, UNC13D, UNC45A, UNC45B, UNC50, UNC5A, UNC5B, UNC5C, UNC5CL,
UNC79, UNC80, UNC93B1, UNCX, UNG, UNK, UNKL, UPF1, UPF2, UPF3A, UPF3B, UPK1A, UPK2, UPK3A, UPK3BL1, UPP1, UPP2, UPRT, UQCC1, UQCC2, UQCC3, UQCC4, UQCC5, UQCC6, UQCR10,
UQCR11, UQCRB, UQCRC1, UQCRC2, UQCRH, UQCRQ, URB1, URB2, URGCP, URGCP-MRPS24, URI1, URM1, UROC1, UROD, UROS, USB1, USE1, USF1, USF2, USF3, USH1C, USH1G, USHBP1, USO1, USP1,
USP10, USP11, USP12, USP13, USP14, USP15, USP16, USP18, USP19, USP2, USP20, USP21, USP22, USP24, USP25, USP27X, USP28, USP29, USP3, USP30, USP31, USP32, USP33, USP34, USP35,
USP36, USP37, USP38, USP39, USP4, USP40, USP42, USP43, USP46, USP47, USP48, USP49, USP5, USP50, USP51, USP53, USP54, USP6, USP6NL, USP7, USP8, USP9X, USPL1, UST, UTF1,
UTP11, UTP14A, UTP15, UTP18, UTP20, UTP23, UTP25, UTP3, UTP4, UTP6, UTRN, UTS2R, UVRAG, UVSSA, UXS1, UXT, VAC14, VAMP1, VAMP2, VAMP3, VAMP4, VAMP5, VAMP7, VAMP8, VANGL1,
VANGL2, VAPA, VAPB, VARS1, VARS2, VASH1, VASH2, VASN, VASP, VAT1, VAT1L, VAV1, VAV2, VAV3, VAX1, VAX2, VCAN, VCF1, VCF2, VCL, VCP, VCPIP1, VCPKMT, VDAC1, VDAC2,
VDAC3, VDR, VEGFA, VEGFB, VEGFC, VENTX, VEPH1, VEZF1, VEZT, VGF, VGLL2, VGLL3, VGLL4, VHL, VIL1, VILL, VIM, VIP, VIPAS39, VIPR1, VIPR2, VIRMA, VKORC1, VKORC1L1, VLDLR,
VMA12, VMA21, VMA22, VMAC, VMP1, VOPP1, VPREB3, VPS11, VPS13A, VPS13B, VPS13C, VPS13D, VPS16, VPS18, VPS25, VPS26A, VPS26B, VPS26C, VPS28, VPS29, VPS33A, VPS33B, VPS35, VPS35L, VPS36,
VPS37A, VPS37B, VPS37C, VPS37D, VPS39, VPS41, VPS45, VPS4A, VPS4B, VPS50, VPS51, VPS52, VPS53, VPS54, VPS72, VPS8, VPS9D1, VRK1, VRK2, VRK3, VRTN, VSIG10, VSIG8, VSIR, VSNL1,
VSTM2A, VSTM2B, VSTM2L, VSTM4, VSTM5, VSX1, VSX2, VTA1, VTCN1, VTI1A, VTI1B, VWA1, VWA2, VWA3B, VWA5A, VWA5B1, VWA5B2, VWA8, VWC2, VWCE, VWDE, VWF, VXN, WAC, WAPL,
WARS1, WARS2, WAS, WASF1, WASF2, WASF3, WASHC2A, WASHC3, WASHC5, WASL, WBP1, WBP11, WBP1L, WBP2, WBP2NL, WBP4, WDCP, WDFY1, WDFY2, WDFY3, WDFY4, WDHD1, WDPCP, WDR1, WDR11,
WDR12, WDR13, WDR17, WDR18, WDR19, WDR20, WDR24, WDR25, WDR26, WDR27, WDR3, WDR31, WDR33, WDR35, WDR36, WDR37, WDR38, WDR4, WDR41, WDR43, WDR44, WDR45, WDR45B, WDR46, WDR47,
WDR48, WDR5, WDR53, WDR54, WDR55, WDR59, WDR5B, WDR6, WDR62, WDR7, WDR70, WDR73, WDR74, WDR75, WDR76, WDR77, WDR82, WDR83, WDR83OS, WDR86, WDR87, WDR88, WDR89, WDR90, WDR91,
WDR93, WDR97, WDSUB1, WDTC1, WEE1, WFDC1, WFDC12, WFDC2, WFDC3, WFDC5, WFIKKN1, WFIKKN2, WFS1, WHAMM, WHR1, WHRN, WIF1, WIPF1, WIPF2, WIPF3, WIPI1, WIPI2, WIZ, WNK1, WNK2,
WNK3, WNK4, WNT1, WNT10A, WNT10B, WNT11, WNT16, WNT2, WNT2B, WNT3A, WNT5B, WNT6, WNT7A, WNT7B, WNT9A, WRAP53, WRAP73, WRN, WRNIP1, WSB1, WSB2, WSCD1, WSCD2, WT1, WTAP,
WTIP, WWC1, WWC2, WWC3, WWOX, WWP1, WWP2, WWTR1, XAB2, XBP1, XIRP1, XKR4, XKR5, XKR6, XKR7, XKR8, XKR9, XKRX, XPA, XPC, XPNPEP1, XPNPEP3, XPO1, XPO4, XPO5,
XPO6, XPO7, XPOT, XPR1, XRCC2, XRCC3, XRCC4, XRCC5, XRCC6, XRN1, XRN2, XRRA1, XTBD1, XXYLT1, XYLB, XYLT1, XYLT2, YAE1, YAF2, YAP1, YARS1, YARS2, YBEY, YBX1, YBX2,
YBX3, YDJC, YEATS2, YEATS4, YES1, YIF1A, YIF1B, YIPF1, YIPF2, YIPF3, YIPF4, YIPF5, YIPF7, YJEFN3, YJU2, YJU2B, YKT6, YLPM1, YME1L1, YOD1, YPEL1, YPEL2, YPEL4, YPEL5, YRDC,
YTHDC1, YTHDC2, YTHDF1, YTHDF2, YTHDF3, YWHAB, YWHAE, YWHAG, YWHAH, YWHAQ, YWHAZ, YY1, YY1AP1, ZACN, ZAP70, ZAR1, ZAR1L, ZBBX, ZBED11, ZBED3, ZBED4, ZBED5, ZBED6, ZBED8, ZBED8L,
ZBP1, ZBTB1, ZBTB10, ZBTB11, ZBTB12, ZBTB14, ZBTB16, ZBTB17, ZBTB18, ZBTB2, ZBTB20, ZBTB21, ZBTB22, ZBTB24, ZBTB25, ZBTB26, ZBTB3, ZBTB32, ZBTB33, ZBTB34, ZBTB35, ZBTB37, ZBTB38, ZBTB39, ZBTB4,
ZBTB40, ZBTB41, ZBTB42, ZBTB43, ZBTB44, ZBTB45, ZBTB46, ZBTB47, ZBTB48, ZBTB49, ZBTB5, ZBTB6, ZBTB7A, ZBTB7B, ZBTB7C, ZBTB8A, ZBTB8B, ZBTB9, ZC2HC1A, ZC2HC1C, ZC3H10, ZC3H11A, ZC3H11D, ZC3H12A, ZC3H12C,
ZC3H12D, ZC3H13, ZC3H14, ZC3H15, ZC3H18, ZC3H3, ZC3H4, ZC3H6, ZC3H7A, ZC3H7B, ZC3H8, ZC3HAV1, ZC3HAV1L, ZC3HC1, ZC4H2, ZCCHC10, ZCCHC12, ZCCHC14, ZCCHC17, ZCCHC18, ZCCHC2, ZCCHC24, ZCCHC4, ZCCHC7, ZCCHC8,
ZCCHC9, ZCRB1, ZCWPW1, ZCWPW2, ZDBF2, ZDHHC1, ZDHHC11, ZDHHC12, ZDHHC13, ZDHHC14, ZDHHC16, ZDHHC17, ZDHHC18, ZDHHC19, ZDHHC2, ZDHHC20, ZDHHC21, ZDHHC23, ZDHHC24, ZDHHC3, ZDHHC4, ZDHHC5, ZDHHC6, ZDHHC7, ZDHHC8,
ZDHHC9, ZEB1, ZEB2, ZER1, ZFAND1, ZFAND2A, ZFAND3, ZFAND4, ZFAND5, ZFAND6, ZFAT, ZFC3H1, ZFHX2, ZFHX4, ZFP1, ZFP14, ZFP2, ZFP28, ZFP3, ZFP30, ZFP36, ZFP36L1, ZFP36L2, ZFP37, ZFP41,
ZFP42, ZFP62, ZFP64, ZFP69, ZFP69B, ZFP82, ZFP90, ZFP91, ZFP91-CNTF, ZFP92, ZFPL1, ZFPM1, ZFPM2, ZFR, ZFTA, ZFTRAF1, ZFX, ZFYVE1, ZFYVE16, ZFYVE19, ZFYVE21, ZFYVE26, ZFYVE27, ZFYVE28, ZFYVE9,
ZG16B, ZGPAT, ZGRF1, ZHX1, ZHX1-C8orf76, ZHX2, ZHX3, ZIC1, ZIC2, ZIC3, ZIC4, ZIC5, ZIK1, ZIM2, ZKSCAN1, ZKSCAN2, ZKSCAN3, ZKSCAN4, ZKSCAN5, ZKSCAN7, ZKSCAN8, ZMAT1, ZMAT2, ZMAT3, ZMAT4,
ZMAT5, ZMIZ1, ZMIZ2, ZMPSTE24, ZMYM2, ZMYM3, ZMYM4, ZMYM5, ZMYM6, ZMYND10, ZMYND11, ZMYND12, ZMYND15, ZMYND19, ZMYND8, ZNF10, ZNF101, ZNF106, ZNF107, ZNF112, ZNF114, ZNF117, ZNF12, ZNF121, ZNF132,
ZNF133, ZNF134, ZNF136, ZNF138, ZNF14, ZNF140, ZNF141, ZNF142, ZNF143, ZNF146, ZNF148, ZNF16, ZNF160, ZNF165, ZNF169, ZNF17, ZNF174, ZNF175, ZNF177, ZNF18, ZNF180, ZNF181, ZNF182, ZNF184, ZNF185,
ZNF189, ZNF19, ZNF195, ZNF197, ZNF2, ZNF20, ZNF200, ZNF202, ZNF205, ZNF207, ZNF211, ZNF212, ZNF213, ZNF214, ZNF215, ZNF217, ZNF219, ZNF221, ZNF222, ZNF223, ZNF224, ZNF225, ZNF226, ZNF227, ZNF229,
ZNF23, ZNF230, ZNF233, ZNF234, ZNF235, ZNF236, ZNF239, ZNF24, ZNF248, ZNF25, ZNF250, ZNF251, ZNF256, ZNF26, ZNF260, ZNF263, ZNF264, ZNF266, ZNF267, ZNF268, ZNF273, ZNF274, ZNF275, ZNF276, ZNF277,
ZNF28, ZNF280C, ZNF280D, ZNF281, ZNF282, ZNF283, ZNF284, ZNF285, ZNF286A, ZNF287, ZNF292, ZNF296, ZNF3, ZNF30, ZNF300, ZNF302, ZNF304, ZNF316, ZNF317, ZNF318, ZNF319, ZNF32, ZNF320, ZNF321P, ZNF322,
ZNF324, ZNF324B, ZNF326, ZNF329, ZNF331, ZNF333, ZNF334, ZNF335, ZNF337, ZNF33A, ZNF33B, ZNF34, ZNF341, ZNF343, ZNF345, ZNF346, ZNF35, ZNF350, ZNF354A, ZNF354B, ZNF354C, ZNF358, ZNF362, ZNF365, ZNF367,
ZNF37A, ZNF382, ZNF383, ZNF384, ZNF385A, ZNF385B, ZNF394, ZNF395, ZNF396, ZNF397, ZNF398, ZNF404, ZNF407, ZNF408, ZNF41, ZNF410, ZNF414, ZNF416, ZNF417, ZNF419, ZNF420, ZNF423, ZNF425, ZNF426, ZNF428,
ZNF430, ZNF432, ZNF433, ZNF436, ZNF438, ZNF44, ZNF440, ZNF441, ZNF442, ZNF443, ZNF445, ZNF446, ZNF449, ZNF45, ZNF451, ZNF454, ZNF460, ZNF461, ZNF462, ZNF467, ZNF468, ZNF469, ZNF470, ZNF471, ZNF473,
ZNF48, ZNF480, ZNF483, ZNF484, ZNF485, ZNF487, ZNF488, ZNF490, ZNF493, ZNF496, ZNF497, ZNF500, ZNF501, ZNF502, ZNF503, ZNF507, ZNF510, ZNF511, ZNF511-PRAP1, ZNF512, ZNF512B, ZNF513, ZNF514, ZNF516, ZNF517,
ZNF518A, ZNF518B, ZNF519, ZNF521, ZNF524, ZNF525, ZNF526, ZNF527, ZNF528, ZNF529, ZNF530, ZNF532, ZNF536, ZNF540, ZNF543, ZNF544, ZNF546, ZNF547, ZNF548, ZNF549, ZNF550, ZNF551, ZNF552, ZNF554, ZNF555,
ZNF556, ZNF557, ZNF558, ZNF559, ZNF560, ZNF561, ZNF562, ZNF563, ZNF564, ZNF566, ZNF567, ZNF568, ZNF569, ZNF57, ZNF570, ZNF571, ZNF572, ZNF573, ZNF574, ZNF575, ZNF576, ZNF577, ZNF578, ZNF579, ZNF580,
ZNF581, ZNF582, ZNF583, ZNF584, ZNF585A, ZNF585B, ZNF586, ZNF587B, ZNF589, ZNF592, ZNF593, ZNF594, ZNF596, ZNF597, ZNF598, ZNF599, ZNF600, ZNF605, ZNF607, ZNF609, ZNF611, ZNF613, ZNF614, ZNF615, ZNF616,
ZNF619, ZNF620, ZNF621, ZNF622, ZNF623, ZNF624, ZNF625, ZNF625-ZNF20, ZNF627, ZNF628, ZNF629, ZNF638, ZNF639, ZNF644, ZNF646, ZNF649, ZNF652, ZNF653, ZNF654, ZNF655, ZNF658, ZNF662, ZNF665, ZNF667, ZNF668,
ZNF669, ZNF670, ZNF670-ZNF695, ZNF671, ZNF672, ZNF674, ZNF675, ZNF677, ZNF678, ZNF680, ZNF683, ZNF684, ZNF687, ZNF689, ZNF69, ZNF691, ZNF692, ZNF695, ZNF696, ZNF697, ZNF699, ZNF7, ZNF70, ZNF700, ZNF701,
ZNF703, ZNF704, ZNF706, ZNF707, ZNF708, ZNF709, ZNF71, ZNF710, ZNF713, ZNF717, ZNF718, ZNF721, ZNF724, ZNF736, ZNF74, ZNF740, ZNF746, ZNF747, ZNF749, ZNF750, ZNF75A, ZNF75D, ZNF76, ZNF761, ZNF763,
ZNF764, ZNF765, ZNF766, ZNF768, ZNF77, ZNF770, ZNF771, ZNF772, ZNF773, ZNF774, ZNF775, ZNF776, ZNF777, ZNF778, ZNF780A, ZNF780B, ZNF782, ZNF783, ZNF784, ZNF785, ZNF786, ZNF787, ZNF788P, ZNF789, ZNF79,
ZNF790, ZNF791, ZNF792, ZNF799, ZNF8, ZNF800, ZNF804B, ZNF805, ZNF808, ZNF81, ZNF813, ZNF816, ZNF821, ZNF823, ZNF827, ZNF829, ZNF83, ZNF830, ZNF835, ZNF836, ZNF837, ZNF839, ZNF84, ZNF841, ZNF843,
ZNF844, ZNF845, ZNF846, ZNF850, ZNF852, ZNF853, ZNF860, ZNF862, ZNF865, ZNF878, ZNF879, ZNF880, ZNF888, ZNF891, ZNF91, ZNF92, ZNFX1, ZNHIT1, ZNHIT2, ZNHIT6, ZNRD2, ZNRF1, ZNRF2, ZNRF3, ZNRF4,
ZP1, ZP3, ZPBP, ZPBP2, ZPR1, ZRANB2, ZRANB3, ZRSR2, ZSCAN10, ZSCAN12, ZSCAN16, ZSCAN2, ZSCAN20, ZSCAN21, ZSCAN22, ZSCAN25, ZSCAN26, ZSCAN29, ZSCAN30, ZSCAN31, ZSCAN32, ZSCAN5A, ZSCAN9, ZSWIM1, ZSWIM2,
ZSWIM3, ZSWIM4, ZSWIM6, ZSWIM7, ZSWIM8, ZSWIM9, ZUP1, ZW10, ZWILCH, ZWINT, ZXDC, ZYG11A, ZYG11B, ZYX, ZZEF1, ZZZ3

Transcription factor: HSF1 (heat shock transcription factor 1)
